Transcription factor: FOXO4 (forkhead box O4)
Species: Homo sapiens
Database: ChEA3 tissue library, liver
Content: genes co-expressed with the factor in samples of this tissue

Co-expressed genes (300):
NATD1, FHDC1, DCAF12, CTC-756D1.1, PHOSPHO1, OSBP2, SHISA7, TMCC2, BTNL10P, TSPO2, EPOR, TSPAN32, XPO7, CHST2, HBA1, MYT1, ANKRD9, AHSP, DUSP21, HBA2, HBM, EPB42, E2F2, TRIM10, FKBP8,
HBZ, YPEL4, IL40, FOXD4L1, NT5DC4, PIGQ, RHCE, HBB, MYL4, ABCA7, RUNDC3A, ATOSB, HEMGN, HMBS, ACHE, BPGM, ALAS2, SLC22A16, SLC38A5, TRAK2, STK11, KRT1, KLF1, LYL1, SLC4A1,
ANKLE1, CLK3, UBE2O, PPOX, REXO1L4P, C21orf58, FAM117A, EIF5AP2, ACSL6, HBZP1, ABCC13, MIGA2, RBM38, AC104389.1, DMTN, SLC25A39, Z84721.4, TCEAL5, KMT5A, RIPOR3, MARCHF8, PBX2, PPT2, SLC6A9, GYPE,
FECH, GKN2, KEL, GYPC, SLC36A1, RAB3IL1, ABCB10, PRDX2, ODAD4, C9orf40, TBC1D22B, SLC2A1, OR10X1, HTRA2, PPME1, NPRL3, TFDP1, GYPA, AP2A1, MED25, ABCB6, EIF4HP2, PNPLA6, TREML2, CR1L,
ICAM4, UROD, FAM178B, GYPB, MINK1, SAMD1, BLVRB, HMGB2, WWC3, CITED2, ESPL1, NF1P10, DNAJC6, ERMAP, NARF, CHTF18, ZDHHC17, MFSD2B, PIM1, HERC2P2, CALCOCO1, RNF123, RP5-1022E24.6, SH3GLB2, WNK1,
TAL1, TENT5B, DHRS13, C11orf21, SPMAP2L, LDB1, GATA1, DDB1, MED12, RPP40P2, GTPBP1, UBAC1, MXD3, TROAP, DCAF15, HBG2, TNPO2, MYBL2, GTPBP2, TENT5C, BTRC, CPOX, OTUD5, OXSR1, ATG14,
OR51A1P, INCENP, FLCN, ARHGAP33, SLC22A4, PIK3R2, IFIT1B, ASAP3, NTF4, HNRNPA0, ZBTB22, CDCA4, TCP11L2, AMMECR1, SNX12, UBXN6, RGCC, HECTD4, DNAJB2, THBS3, KMT5C, GLYR1, ARHGAP19, ADD2, OR7C1,
YOD1, PRR15, U2AF2, RNF40, USP20, NFE2, HBQ1, HIC2, LIG1, CPXM2, MFHAS1, FAM181B, RNF10, H1-0, GNAS, ASH2L, BCORL1, GAB1, P2RX2, OR2T10, FOXJ2, PIP5K1B, GGA2, CACNA2D3, POLD1,
SPECC1, MTMR3, HEXIM1, SUCO, HK1, SPINT3, ACIN1, JPH2, TANGO2, RAD23A, ZC3H18, CDYL, FBXO7, CDAN1, NSD2, YTHDC1, PI4KAP2, SPATA9, HNRNPUL2, HIRA, AC234582.2, ATXN7L3, ZMYM3, CDON, SH3BP5L,
SRGAP2, RUMY4, WDR62, ADD1, KDM5C, KDM3B, TAF4, VTCN1, USP32P3, ATP1B2, DYRK1A, ZER1, DRC5, HNRNPL, EGFL8, NUSAP1, SIAH2, AKAP8L, EIF4EBP1P1, TGM1, RCC2, FAM156A, GNG13, ZMAT2, SPTB,
IRX2, DCLRE1B, PABIR2, MAZ, BEX1, POU3F1, KSR1, TOMM22P1, CMTR1, RUMY2, KREMEN1, CEP85, FBF1, SERTAD2, GTSE1, CTD-2008P7.7, ZNF592, LYPD3, QSOX2, RFESD, HERC2P3, SMIM1, SETD1A, HIPK1, FAM53B,
UBTF, LSM14B, CDC25A, C1QTNF6, SGMS1, CASQ1, GOLGA6L2, IRX2-DT, LARP1, CCNE1, RP5-944M2.4, RP5-1155K23.4, RP11-285A15.1, MICAL3, ZNF740, RP11-712C7.2, CERCAM, EHBP1L1, SENP3, RP11-512G4.1, H2AX, INHA, PHF2, OVCH2, WNT5A
